# Hereditary mixed polyposis syndrome ORPHA:157794

Organism: Homo sapiens
Source: Enrichr library Orphanet Augmented 2021
Set type: genes associated with a disease
Resource: http://www.orphadata.org/

Genes (102):
ADAMTS12, ADAMTSL1, ANGPTL2, ANK2, ANTXR1, APBB2, BICC1, BMPER, BMPR1A, BOC, CACNA2D1, CCDC80, CDH11, CDH6, CHST3, CLMP, CNN1, COL11A1, COL12A1, COL16A1, COL1A1, COL1A2, COL3A1, COL5A2, COL6A3,
COL8A1, CSRP2, DCN, DDR2, DIXDC1, DOCK7, DSEL, DST, DZIP1, EDNRA, EML1, ENAH, FARP1, FAT1, FBLN1, FBN1, FER, FERMT2, FGF2, FIBIN, FKBP14, FLRT2, FN1, GJA1, GJC1,
GLI2, GREM1, HAS2, ITGA11, KCNK2, LAMA4, LAMB1, MAP1B, MRGPRF, MYLK, MYO10, NAV1, NCKAP1, NTM, PAMR1, PAPPA, PARVA, PCDH18, PDGFRA, PDZRN3, PEAK1, PHLDB1, POPDC1, PPP2R3A, PRKG1,
PRRX1, PTPN14, PTPN21, PTPRG, PYGO1, RAB3B, RASSF8, RBMS3, SCUBE3, SEMA5A, SLC16A2, SLIT3, SRGAP1, SULF1, SVEP1, TEAD1, THY1, TJP1, TMEM47, TNC, TPM1, TRPC4, UACA, UGGT2, VGLL3,
WNT5A, ZFHX4
